formoterol
Homo sapiens, DSigDB

Evidence: approved drug, PubChem bioassay activity

Targets (6):
- ADRB1 (adrenoceptor beta 1): EC50 0.03981 uM; Ki 0.319 uM
- ADRB2 (adrenoceptor beta 2): EC50 0.00019 uM; EC50 0.000501 uM; EC50 0.001 uM; Kd 0.00251 uM
- ADRB3 (adrenoceptor beta 3): EC50 0.02512 uM
- CYP2C19 (cytochrome P450 family 2 subfamily C member 19): Potency 6.3096 uM
- CYP2D6 (cytochrome P450 family 2 subfamily D member 6 (gene/pseudogene)): Potency 1.9953 uM
- TSHR (thyroid stimulating hormone receptor): Potency 0.0013 uM
